Relations of Homo sapiens TTC13 in curated interaction databases, through Pathway Commons

TTC13 interacts with ADAM30 (BioGRID) [PMID 33961781]; BRICD5 (BioGRID) [PMID 33961781]; BRINP1 (BioGRID) [PMID 33961781]; BTNL2 (BioGRID) [PMID 33961781]; C1orf54 (BioGRID) [PMID 33961781]; CALR3 (BioGRID) [PMID 34079125]; CANX (BioGRID) [PMID 35271311]; CBLN4 (BioGRID) [PMID 33961781]; CCDC47 (BioGRID) [PMID 35271311]; CD1A (BioGRID) [PMID 33961781]; CFC1 (BioGRID) [PMID 33961781]; CHST8 (BioGRID) [PMID 33961781]; CLEC12B (BioGRID) [PMID 33961781]; CNOT9 (BioGRID) [PMID 29395067]; CSTL1 (BioGRID) [PMID 33961781]; CTSL (BioGRID) [PMID 34709727]; DEFA1 (BioGRID) [PMID 33961781]; DEFA1B (BioGRID) [PMID 33961781]; DNAJB11 (BioGRID) [PMID 33957083]; DNAJB9 (BioGRID) [PMID 33961781]; DNAJC1 (BioGRID) [PMID 33957083]; DNAJC10 (BioGRID) [PMID 33957083]; DNAJC25 (BioGRID) [PMID 33957083]; DNAJC3 (BioGRID) [PMID 33957083]; DNASE1L1 (BioGRID) [PMID 33961781].
TTC13 interacts with DPP4 (BioGRID) [PMID 34709727]; ECEL1 (BioGRID) [PMID 33961781]; EGFR (BioGRID) [PMID 35384245]; EGLN3 (IntAct/BioGRID) [PMID 26972000]; EPDR1 (BioGRID) [PMID 33961781]; FBXO2 (BioGRID) [PMID 33961781]; FBXO6 (BioGRID) [PMID 22268729]; FIBIN (BioGRID) [PMID 33961781]; FKBP2 (BioGRID) [PMID 33961781]; GABRA3 (BioGRID) [PMID 33961781]; GGH (BioGRID) [PMID 33961781]; GPIHBP1 (BioGRID) [PMID 33961781]; GRAMD1B (BioGRID) [PMID 33961781]; HLA-G (BioGRID) [PMID 33961781]; HSPA5 (BioGRID) [PMID 33957083]; IDS (BioGRID) [PMID 33961781]; IGF1R (IntAct/BioGRID) [PMID 35384245]; IGLL5 (BioGRID) [PMID 33961781]; IL5RA (BioGRID) [PMID 33961781]; INSR (IntAct/BioGRID) [PMID 35384245]; ISLR (BioGRID) [PMID 33961781]; LMBR1L (BioGRID) [PMID 31073040]; LRRC59 (BioGRID) [PMID 34079125]; LY86 (BioGRID) [PMID 33961781]; LYZ (BioGRID) [PMID 33961781].
TTC13 interacts with LYZL1 (BioGRID) [PMID 33961781]; MFAP4 (BioGRID) [PMID 33961781]; NCR3 (BioGRID) [PMID 33961781]; PDIA4 (BioGRID) [PMID 34079125]; PLD3 (BioGRID) [PMID 35007762]; PLEKHA4 (BioGRID) [PMID 31091453]; PPP1CC (BioGRID) [PMID 30344098]; PRG2 (BioGRID) [PMID 33961781]; PTCH1 (BioGRID) [PMID 33961781]; PTPRO (BioGRID) [PMID 28675297]; RMDN3 (BioGRID) [PMID 32877691]; SDF2L1 (BioGRID) [PMID 33961781]; SEC61B (BioGRID) [PMID 34079125]; SEC63 (BioGRID) [PMID 33957083]; SFTPC (BioGRID) [PMID 33961781]; SIRPD (BioGRID) [PMID 33961781]; SYNE3 (BioGRID) [PMID 34079125]; TCTN1 (IntAct/BioGRID) [PMID 26638075]; TGOLN2 (BioGRID) [PMID 35696571]; TM2D3 (BioGRID) [PMID 33961781]; TMEM106A (BioGRID) [PMID 33961781]; TMEM106B (BioGRID) [PMID 33545068]; TMPRSS2 (BioGRID) [PMID 34709727]; TMPRSS4 (BioGRID) [PMID 34709727]; TRIM67 (BioGRID) [PMID 36215168].
TTC13 interacts with UQCC1 (BioGRID) [PMID 33961781].